microRNA set: Adaptive Immune System
Species: Homo sapiens
Database: miEAA, miRPathDB Reactome mature

microRNAs (43):
hsa-miR-100-5p, hsa-miR-106b-5p, hsa-miR-126-3p, hsa-miR-152-3p, hsa-miR-155-5p, hsa-miR-15a-5p, hsa-miR-15b-5p, hsa-miR-16-5p, hsa-miR-17-5p, hsa-miR-18a-5p, hsa-miR-195-5p, hsa-miR-19a-3p, hsa-miR-203a-3p, hsa-miR-2054, hsa-miR-224-5p, hsa-miR-2681-5p, hsa-miR-30a-5p, hsa-miR-30c-5p, hsa-miR-3152-3p, hsa-miR-379-3p, hsa-miR-3977, hsa-miR-411-3p, hsa-miR-424-5p, hsa-miR-429, hsa-miR-4473,
hsa-miR-4495, hsa-miR-4524a-5p, hsa-miR-4524b-5p, hsa-miR-493-3p, hsa-miR-497-5p, hsa-miR-503-5p, hsa-miR-574-3p, hsa-miR-6068, hsa-miR-615-3p, hsa-miR-646, hsa-miR-651-3p, hsa-miR-6716-5p, hsa-miR-6750-5p, hsa-miR-6822-5p, hsa-miR-6838-5p, hsa-miR-9-3p, hsa-miR-93-5p, hsa-miR-96-3p
